Organism: Drosophila melanogaster
Source: Gene Ontology annotations
Aspect: molecular function
Evidence codes: IBA biological aspect of ancestor

Genes annotated directly (1):
- CG42588 (uncharacterized protein): contributes to, IBA

GO term: RNA polymerase III type 1 promoter sequence-specific DNA binding
Binding to a sequence of DNA that is a part of a type 1 promoter that controls transcription by RNA polymerase III. Type 1 promoters are found in 5S rRNA genes, downstream of the transcription start site within the sequence of the mature RNA, and require TFIIIA for recognition.
Identifier: GO:0001002
Parent terms: is a RNA polymerase III cis-regulatory region sequence-specific DNA binding; is a 5S rDNA binding
